Organism: Homo sapiens
Source: Enrichr library Rare Diseases GeneRIF ARCHS4 Predictions
Set type: genes associated with a disease
Resource: https://www.ncbi.nlm.nih.gov/gene/about-generif

Genes (200):
ACSL1, ADAM8, ADCY7, ADGRE2, ADGRE5, ADORA2A, ADPRH, AKNA, ALOX5, AMPD3, AOAH, AP5B1, APBB1IP, APOBR, APOL3, AQP9, ARAP1, ARHGAP25, ARHGAP27, ARHGAP30, ARHGAP45, ARHGEF1, ARHGEF2, ARID5A, ARRB2,
BCL3, CCDC69, CCR1, CCR5, CD274, CD4, CD40, CD48, CD53, CD80, CDC42SE1, CORO1A, CSF2RB, CSK, CTSH, CTSS, CTSZ, CYBA, CYTH1, CYTH4, DHX58, DOCK2, DOCK8, EFHD2, EHBP1L1,
EHD1, ELF4, ELL, EMILIN2, EPSTI1, FCGR2B, FGD2, FGR, FMNL1, FMNL3, GBP2, GMIP, GNAI2, GPR132, GPSM3, GRK2, GRN, HCK, HCLS1, HELZ2, HLA-A, HLA-B, HLA-DRB1, HLA-E, ICAM1,
IL10RA, IL4R, IRF1, IRF5, IRF7, IRF9, ISG20, ITGAX, JAK3, KIAA0040, KLF13, LAPTM5, LCP1, LCP2, LGALS9, LILRB1, LILRB2, LILRB3, LILRB4, LITAF, LSP1, LYN, MAN2B1, MAPKAPK2, MGAT1,
MOB3A, MOB3C, MSC, MX1, MX2, MYO1G, MYO9B, N4BP1, NCF1, NCF1B, NCF1C, NCF2, NCKAP1L, NFKB1, NFKB2, NFKBIE, NINJ1, NLRC5, NOD2, OAS1, OAS2, OGFR, OSCAR, PARP10, PARP12,
PARP14, PIK3AP1, PIK3CD, PIK3R5, PILRA, PIM3, PLCB2, PLEKHO1, PLEKHO2, PPM1M, PPP1R18, PRKCD, PTAFR, PTK2B, PTPN6, RAC2, RAPGEF1, RASAL3, RASSF5, RELB, RFTN1, RHOG, RIN3, RNF19B, RPS6KA1,
RUNX3, SASH3, SBNO2, SECTM1, SH3BP1, SIGLEC1, SIGLEC9, SIPA1, SLAMF1, SLAMF7, SLC15A3, SLC43A2, SMAP2, SOCS1, SPI1, SQOR, STAT5A, STAT6, STK40, STX11, STXBP2, SUN2, SUSD6, TAP1, TCIRG1,
TEP1, TFEB, TGFB1, THEMIS2, TICAM1, TLR2, TLR8, TMEM127, TNFAIP2, TNFAIP8, TNFRSF14, TNFRSF1B, TNIP1, TRAF1, TRIM22, TRIM25, TYK2, TYMP, UNC93B1, VASP, VAV1, WAS, WIPF1, ZC3H12A, ZNFX1

Set: Myasthenia gravis
